# convergence

Organism: Homo sapiens
Source: Harmonizome dataset GeneRIF Biological Term Annotations
Set type: biological term
Association: gene-biological term associations from literature-supported statements describing functions of genes
Measurement: association by literature curation

Genes (59):
- LRP6 (LDL receptor related protein 6)
- TLR4 (toll like receptor 4)
- SCNN1A (sodium channel epithelial 1 subunit alpha)
- NR4A2 (nuclear receptor subfamily 4 group A member 2)
- NTRK1 (neurotrophic receptor tyrosine kinase 1)
- TRIP6 (thyroid hormone receptor interactor 6)
- UBE2N (ubiquitin conjugating enzyme E2 N)
- TARDBP (TAR DNA binding protein)
- NGFR (nerve growth factor receptor)
- MYOCD (myocardin)
- ARNT (aryl hydrocarbon receptor nuclear translocator)
- SRC (SRC proto-oncogene, non-receptor tyrosine kinase)
- PRKD1 (protein kinase D1)
- IKBKG (inhibitor of nuclear factor kappa B kinase regulatory subunit gamma)
- NFKB1 (nuclear factor kappa B subunit 1)
- NEDD4L (NEDD4 like E3 ubiquitin protein ligase)
- MTOR (mechanistic target of rapamycin kinase)
- CCND1 (cyclin D1)
- CERT1 (ceramide transporter 1)
- HIF1A (hypoxia inducible factor 1 subunit alpha)
- CTNNB1 (catenin beta 1)
- MAPT (microtubule associated protein tau)
- CDC42 (cell division cycle 42)
- HNF4A (hepatocyte nuclear factor 4 alpha)
- RHOA (ras homolog family member A)
- PRKN (parkin RBR E3 ubiquitin protein ligase)
- NR3C1 (nuclear receptor subfamily 3 group C member 1)
- STARD7 (StAR related lipid transfer domain containing 7)
- SCNN1G (sodium channel epithelial 1 subunit gamma)
- IL6 (interleukin 6)
- SGK1 (serum/glucocorticoid regulated kinase 1)
- POMC (proopiomelanocortin)
- BCL2L11 (BCL2 like 11)
- STAT1 (signal transducer and activator of transcription 1)
- UCP3 (uncoupling protein 3)
- HRAS (HRas proto-oncogene, GTPase)
- ROCK1 (Rho associated coiled-coil containing protein kinase 1)
- IL2 (interleukin 2)
- SAR1A (secretion associated Ras related GTPase 1A)
- GSK3B (glycogen synthase kinase 3 beta)
- SLC9A1 (solute carrier family 9 member A1)
- NEDD4 (NEDD4 E3 ubiquitin protein ligase)
- DOCK10 (dedicator of cytokinesis 10)
- CDC42BPA (CDC42 binding protein kinase alpha)
- MCL1 (MCL1 apoptosis regulator, BCL2 family member)
- UBC (ubiquitin C)
- SCNN1B (sodium channel epithelial 1 subunit beta)
- AKT2 (AKT serine/threonine kinase 2)
- NCOA3 (nuclear receptor coactivator 3)
- ROBO3 (roundabout guidance receptor 3)
- ARF6 (ARF GTPase 6)
- NCK1 (NCK adaptor protein 1)
- ATXN7 (ataxin 7)
- PDPK1 (3-phosphoinositide dependent protein kinase 1)
- RAC1 (Rac family small GTPase 1)
- SORBS1 (sorbin and SH3 domain containing 1)
- FUS (FUS DNA/RNA binding protein)
- DLG1 (discs large MAGUK scaffold protein 1)
- IFNG (interferon gamma)
